Phenotype: regulation of transcription by RNA polymerase II
Species: Danio rerio
Database: ZFIN single-gene phenotypes, by affected structure or process
Description: Any process that modulates the frequency, rate or extent of transcription mediated by RNA polymerase II.
Identifier: GO:0006357
Synonyms: regulation of transcription from Pol II promoter; regulation of transcription from RNA polymerase II promoter
Parent terms: is a regulation of DNA-templated transcription
Regulates: regulates transcription by RNA polymerase II
Aspect: biological process

Genes whose perturbation gives this phenotype (3):
- ahrrb (aryl hydrocarbon receptor repressor b): (disrupted) TL + MO1-ahrrb ZDB-PUB-090616-20
- ctcf (CCCTC-binding factor (zinc finger protein)): (disrupted) WT + MO5-ctcf ZDB-PUB-110523-27
- rad21a (RAD21 cohesin complex component a): (disrupted) rad21a<nz171/nz171> ZDB-PUB-120529-48
